Transcription factor: ZNF93 (zinc finger protein 93)
Species: Homo sapiens
Database: ChEA3 tissue library, fibroblast
Content: genes co-expressed with the factor in samples of this tissue

Co-expressed genes (300):
ESRP1 NR6A1 LIN28B TET1 STRBP CHD7 WNK3 USP44 DGKK NANOG TRIM71 CECR2 L1TD1 GABRB3 RP11-255H23.2 TRIM24 INPP5F GRID2 ADD2 POU2F1 ADCY2 RP11-520B13.8 VWDE AIF1 HLA-DPB2
NKAIN1 IGF2BP1 ACVR2B PROM1 CRIPTO FAM169A SALL4 RP11-78F17.3 TTC9 JARID2 RP5-1155K23.4 TDRP NASP LIN28A KDM6A PCDH11X ZFP42 CRIP3 CXADR SEPHS1 ADGRV1 P2RY1 AIF1L ZNF525 OR13K1P
SINHCAF CCND2 NLN PAICS TUNAR GABRQ FHIP1A JMJD1C LEMD1 PROKR1 MAL2 PAK1 HMGB3 ZNF732 ZNF462 SEMA6A PREX2 CBX5 FHDC1 SMARCC1 CCDC88C KLKB1 LCK FGFR2 PIM2
SALL2 PRKX N4BP2 MYO5C F11R BNIP3P22 TICRR KLHL23 FNBP1L TC2N SLC7A3 ENTREP1 RASL11B HTR7 ZNF850 GABRP PHF21B JADE1 CALN1 GCNT2 KDF1 RP11-313J2.1 VN1R51P POLR3G HLA-DPA3
SYT6 ALMS1 SYT2 PHC1 IQGAP2 BUB1B CAMKV MDN1 LRRN1 VRTN JPH1 GRK3 FAR2P2 CCDC141 SMIM24 PLCH1 HSPD1 ZNF43 PRKCQ CHST4 BEND4 SORL1 PHLPP1 VASH2 MTCO3P35
RESF1 ZNF121 RP11-138C24.2 COBL RP5-862P8.2 PLA2G3 TESMIN B3GALT5 CGNL1 TERF1 WFDC6 NDUFB8P1 HOOK1 SNRPN CD24 PLEKHH1 NPM1 GINS1 ARID3B FGFBP3 RP11-420K14.3 H1-6 MYCN ZNF678 DDX18
RAB25 CALB1 RP11-15H20.8 GRHL2 CKMT1A PTPRZ1 PLEKHG4B TMEM125 FABP6 GPR19 FZD3 EPCAM AASS SUMO2P2 PDE7A ZNF695 ZNF107 CUX2 HSP90AB1 G3BP1 TOX3 PROK2 RYR2 AC018641.7 TUBB2B
SET AC109631.1 C13orf42 WDHD1 GRPR DUSP16 HELLS PHC1P1 RBM47 EPB41L4B SRSF7 MROH3P PRSS45P BEND3 IL17RD RBPMS2 LRP8 AK4 ANAPC1 DCP2 ZNF730 RCC2 TBX22 CORO2A XRCC5
IGSF21 KDM1A RP11-168P6.2 STK26 ACACA DEPDC1B SCG3 OR5AW1P GLDC IGF2BP3 DENND1C TMEM97 ANKRD18CP CCNB1IP1 ARFGEF3 GPR139 PRDM14 AC010975.2 HCN4 KIF21B PHB1P2 OR13H1 ZBTB39 NLGN4X SYNE2
HMGCR PSIP1 BNIP3P9 DPPA2 LRBA USP9X TEX15 FUBP1 KB-1907C4.2 EPHX3 AP000563.2 BNIP3P17 KLHL4 BPTF PPP1R16B RAB11FIP4 DNA2 MTF2 UNC13A CACNA1B RP3-425C14.7 ABCF2P2 NLRP2 EIF4EBP2 HSD11B2
BNIP3P39 CTD-2561J22.2 LRRC8B MAP7 ORC1 ZNF724 ZIK1 IGDCC3 ANOS1 VANGL2 NSUN7 ZDHHC22 ZNF738 NELL2 GLS2 RFX7 MED12L NUP155 ZNF92 BLM GRIP1 UGT3A2 NUDT10 GABRA5 PAIP2B
PPAT SOX13 HSPD1P21 CBX2 RP11-255A11.4 ATF7IP RIMS3 CTC-260E6.7 DTL ARHGAP19 PUS7 N4BP3 CYYR1 AFDN SELENOV MAPK4 SACK1F ZNF649 RP11-185O21.1 MAP3K9 AP1M2 FKBP1AP2 RP11-547M24.1 MTATP6P22 CKMT1B
